Transcription factor: pax-1 (Paired box protein 1 homolog)
Species: Caenorhabditis elegans
Database: TransmiR v3, ChIP-seq

Level 1: binding at a predicted promoter (1):
- cel-mir-249
